Organism: Homo sapiens
Source: ChEA3 tissue library, colon
Content: genes co-expressed with the factor in samples of this tissue

Co-expressed genes (300):
HOXB6, HOXB9, HOXB8, HOXB5, TH, DAMA-236L13.19, AC116050.1, FAM219B, SPATA8, AC112229.1, CNN2P6, FOXN1, MZF1, LY6G6D, KRT38, FAM156A, CRCT1, NUMA1, AGRN, GOLGA2P7, MMP24, TAS2R38, PATL1, HOXA10, PLXNB1,
FOXQ1, TRIM44, RLBP1, ZNF761, AJ239321.3, TMEM178A, TLX1, ATIC, RP11-496H1.1, KRT80, ZDHHC9, POLR1D, RPL9P29, TNS4, ZBTB26, LSM14B, MSH5-SAPCD1, RABL6, NPIPA1, AGAP6, GOLGA6L9, NCOA6, CTBP2, GOLGA8A, EFNB1,
CCDC120, ALPP, BNIP3P3, MLLT6, PCGF3, AGAP5, AGAP9, LARP1, CENPV, AGAP4, MAN2A2, PCBP2, ZMYND8, COPG2, EPB41L1, GIGYF1, OR7E38P, ADNP, CH17-431G21.1, ISM1, PITX2, FUS, AGAP14P, ZNF337, RP11-419C5.2,
MSANTD2, ZXDC, STK36, SIAH1, SUGP2, DNM1, RPL10, ZFTA, PRRC2B, TMEM139, ASXL1, ZNF703, RBCK1, BAHD1, LSM14A, SMURF1, RP11-169D4.4, DVL3, AC097374.2, RP11-1212A22.4, IGFL1P1, SS18L1, STPG3, PCMTD2, CCNL2,
DYNC1LI2, RALY, CSPG4P10, HOXA5, TBX3, RP11-566K11.2, NGRN, YTHDF1, ZNF608, OR7E7P, OGT, PAN2, CELSR3, KMT2B, REPIN1, PIWIL4, DGKD, DTX4, DAZAP1, YAP1, NFATC2IP, AGAP12P, TNNC1, JAKMIP3, MAZ,
UBA2, BCAN, SCML1, HNRNPUL2-BSCL2, R3HDM2, CST1, MC1R, FAM86B3P, HMGN2, ZMIZ2, MACROH2A1, CH17-5A7.1, TAF7, FUT4, KAT2A, PHF10, DGCR8, NKAIN2, SRRM2, AHSA2P, NEURL4, HSF4, DCUN1D2, FMR1, MAL2,
TAF4, ERMAP, NFE2L3, ETV4, C2CD5, NAA40, MYRF, RP11-384K6.6, SLC2A3, RP11-357E16.1, SPIN3, AC068279.3, AC098826.5, ZNF629, NAXD, ARHGAP35, NQO1, WDR77, CELF1, CROCC, RHBDF1, RBM4, GSE1, API5, LENG8,
CICP14, SOCS5P4, RBM10, HDAC6, RP11-618P13.1, CH17-258A22.4, HOXA6, PHF2, CLCN6, PTCH1, CRAMP1, ITGB5, MARCKSL1, HNRNPUL2, MORC2, PHLDB1, ADCY6, LASP1, LRCH1, ZRANB2, MYO18A, PPP1R26, RP11-345P4.6, SEPTIN2, SRSF4,
RTN3, ENC1, CAPRIN2, THBS3, PRYP3, AF011889.5, GPT2, SPDYE6, CCDC146, NECTIN1, RAB11FIP3, DLG5, INPPL1, TMEM278, ITFG2, DIDO1, NANOS1, RP11-949J7.8, AC024937.6, NUDT4, RP11-1223D19.5, MTA1, RPL36A, GATAD1, SMG5,
AKT1, AC011043.1, RPL18, HNRNPA3, HMGB1, APCDD1, CPXCR1, HCN3, EVX1, KHDRBS1, OCRL, CAPN15, POM121, SMIM10L2A, MORF4L1, NAP1L4, BEND3P1, RPL27, CDCA7, VWA2, INCA1, ILF3, CS, GABRE, CCDC9B,
FAM187A, SMARCA4, CFAP44, PNN, IGBP1, YWHAB, KIZ, OSBP, AHCY, RP11-757O6.6, HNRNPUL1, KLRA1P, RAPGEF3, EIF2AK1, UBP1, OR2A20P, FLRT1, PLXNA3, RP4-816N1.8, PKP4, KLHDC7A, SEC16A, LGR6, RP11-309L24.4, RP4-669P10.19,
ZBTB12, GPATCH8, POU3F1, NBPF15, ASAP2, DNASE1L2, ENGASE, ZNF861P, TGFBI, VPS52, DUSP16, FHOD3, PLCG1, SHISA6, TSC2, SMCO2, EIF2S3, CYP4F35P, PDPR, PABPC1L, PDPK2P, RP13-324D24.1, CLSTN2, ZNF514, PRR12

Transcription factor: HOXB3 (homeobox B3)
